Central Memory T Cell Stomach Human
Homo sapiens, Enrichr library CellMarker 2024

Set type: marker genes of a cell type
Resource: http://bio-bigdata.hrbmu.edu.cn/CellMarker/

Genes (28):
ATM, CASP8, CCR7, CDC14A, CEP68, CREBZF, CYLD, DOCK9, FYB1, HNRNPH1, IFT38, KLF12, KMT2A, MAP3K1, MBD1, NEFL, NFATC3, PCNX1, PHC3, POLR2J2, REPS1, RPP38, SLC7A6, STX16, TIMM8A,
TRAF3IP3, TXK, USP9Y
